GO term: C4-dicarboxylate transport
Species: Mus musculus
Database: Gene Ontology annotations
Description: The directed movement of a C4-dicarboxylate into, out of or within a cell, or between cells, by means of some agent such as a transporter or pore. A C4-dicarboxylate is the anion of a dicarboxylic acid that contains four carbon atoms.
Identifier: GO:0015740
Parent terms: is a dicarboxylic acid transport
Child terms with annotated genes: oxaloacetate transport (3); fumarate transport (2); malate transport (3); succinate transport (6); aspartate transmembrane transport (22)
Aspect: biological process
Evidence codes: IEA electronic annotation; ISO sequence orthology; ISS sequence or structural similarity

Genes annotated directly (1):
- Ucp2 (uncoupling protein 2 (mitochondrial, proton carrier)): involved in, ISS; IEA; ISO

Further genes annotated to more specific terms (27):
Gfap, Lrrc8a, Lrrc8b, Lrrc8c, Lrrc8d, Lrrc8e, Ntsr1, Prkcd, Slc13a2, Slc13a3, Slc13a5, Slc16a1, Slc1a1, Slc1a2, Slc1a3, Slc1a4, Slc1a5, Slc1a6, Slc25a1, Slc25a10, Slc25a11, Slc25a12, Slc25a13, Slc25a18, Slc25a22,
Slc3a1, Slc7a13
